# HP_AXIAL_DYSTONIA

Organism: Homo sapiens
Source: MSigDB 2026.2.Hs, Human Phenotype Ontology

Axial dystonia. A type of dystonia that affects the midline muscles, i.e., the chest, abdominal, and back muscles. [https://orcid.org/0000-0002-0736-9199]

Members (28):
- ALS2 (alsin Rho guanine nucleotide exchange factor ALS2)
- ATP13A2 (ATPase cation transporting 13A2)
- ATP5F1B (ATP synthase F1 subunit beta)
- CIZ1 (CDKN1A interacting zinc finger protein 1)
- COL6A3 (collagen type VI alpha 3 chain)
- COQ2 (coenzyme Q2, polyprenyltransferase)
- EIF2AK2 (eukaryotic translation initiation factor 2 alpha kinase 2)
- ELFN1 (extracellular leucine rich repeat and fibronectin type III domain containing 1)
- ERLIN1 (ER lipid raft associated 1)
- FUS (FUS DNA/RNA binding protein)
- GNAL (G protein subunit alpha L)
- GNE (glucosamine (UDP-N-acetyl)-2-epimerase/N-acetylmannosamine kinase)
- HPDL (4-hydroxyphenylpyruvate dioxygenase like)
- MAPT (microtubule associated protein tau)
- MECR (mitochondrial trans-2-enoyl-CoA reductase)
- NDUFS3 (NADH:ubiquinone oxidoreductase core subunit S3)
- PLA2G6 (phospholipase A2 group VI)
- PPP2R2B (protein phosphatase 2 regulatory subunit Bbeta)
- SGCE (sarcoglycan epsilon)
- SIGMAR1 (sigma receptor chaperone 1)
- SORD (sorbitol dehydrogenase)
- SPG11 (SPG11 vesicle trafficking associated, spatacsin)
- SPTLC1 (serine palmitoyltransferase long chain base subunit 1)
- SPTLC2 (serine palmitoyltransferase long chain base subunit 2)
- SYNE1 (spectrin repeat containing nuclear envelope protein 1)
- TARDBP (TAR DNA binding protein)
- TRMT2B (tRNA methyltransferase 2B)
- UBQLN2 (ubiquilin 2)

Exact source: HP:0002530
